Scleral rupture
Homo sapiens, Human Phenotype Ontology gene annotations

Breakage of the sclera.

Identifier: HP:0025513
Parent terms: is a Abnormal sclera morphology

Genes with this phenotype in their diseases (1):
- PLOD1 (procollagen-lysine,2-oxoglutarate 5-dioxygenase 1): Kyphoscoliotic Ehlers-Danlos syndrome due to lysyl hydroxylase 1 deficiency (ORPHA:1900, occasional)
